# WP_COVID_19_AND_ENDOTHELIAL_CELL_SENESCENCE

Organism: Homo sapiens
Source: MSigDB 2026.2.Hs, WikiPathways

COVID 19 and endothelial cell senescence

Members (5):
TLR4, IL17A, ANO6, IL17RA, IL17RC

Exact source: WP5256
